# regulation of epithelial to mesenchymal transition

Organism: Sus scrofa
Source: Gene Ontology annotations
Aspect: biological process
Evidence codes: IEA electronic annotation; ISS sequence or structural similarity

Any process that modulates the rate, frequency, or extent of epithelial to mesenchymal transition. Epithelial to mesenchymal transition where an epithelial cell loses apical/basolateral polarity, severs intercellular adhesive junctions, degrades basement membrane components and becomes a migratory mesenchymal cell.

Genes annotated directly (2):
- QKI (QKI, KH domain containing RNA binding): involved in, IEA; ISS
- TGFBR1 (transforming growth factor beta receptor 1): involved in, ISS

Genes annotated directly: involved in, IEA (7):
ELL3, CTNNB1, GREM1, MCRIP1, SMAD7, TIAM1, MAD2L2

Further genes annotated to more specific terms (57):
FOXC1, TCF7L2, ADIPOR1, DAB2, FOXA1, SPRY1, ALX1, AXIN2, EMP2, TWIST1, ZNF750, SDHAF2, TGFB1, FOXA2, MARK1, KDM1A, SFRP2, USF3, LDLRAD4, BMP7, VEGFA, IL17RD, ENG, WWTR1, CRB2,
FERMT2, BCL9L, TGFB2, SPRED1, EPHA4, MDK, LOXL2, SPRY2, MTOR, TBX20, SFRP1, SPRED2, OVOL2, DAB2IP, LEF1, VASN, BMP2, LOC100152566, FBXO11, RGCC, TGFB3, GLIPR2, NOTCH1, IL6, PPP2CA,
SNAI1, PDPN, COL1A1, SMAD2, SMAD4, SPSB3, NKX2-1

Identifier: GO:0010717
Parent terms: is a regulation of cell differentiation
Regulates: regulates epithelial to mesenchymal transition
Child terms with annotated genes: positive regulation of epithelial to mesenchymal transition (35); negative regulation of epithelial to mesenchymal transition (25); regulation of cardiac epithelial to mesenchymal transition (4)
